Organism: Mus musculus
Source: miEAA, GO Annotations indirect mature

microRNAs (2):
mmu-miR-324-3p, mmu-miR-9-5p

microRNA set: rRNA export from nucleus (GO:0006407)
